m6A methyltransferase complex
Homo sapiens, HGNC gene groups

N6-methyladenosine modification in mRNA influences mRNA splicing, export, localization, translation, and stability. The m6A writer complex is located in the nuclear speckle, and catalyses the transfer of methyl groups from S-adenosylmethionine (SAM) to the specific adenines on the target RNAs. METTL3 and METTL14 are the catalytic subunits in this complex.    References: PMID:24981863, PMID:24316715, PMID:27627798, PMID:29507755.

Identifier: HGNC group 1419

Members (6):
METTL3, WTAP, METTL14, VIRMA, CBLL1, ZC3H13
